Organism: Homo sapiens
Source: Enrichr library Rare Diseases AutoRIF ARCHS4 Predictions
Set type: genes associated with a disease
Resource: https://amp.pharm.mssm.edu/geneshot/

Genes (200):
ABCD1, ABHD17A, ABTB1, ADAM8, ADGRE5, AKT1, AMDHD2, ANAPC2, ANXA11, AP5B1, AP5Z1, APH1A, ARAP1, ARFGAP1, ARHGAP27, ARHGAP30, ARHGAP4, ARHGAP45, ARHGEF1, ARHGEF11, ARHGEF18, ARHGEF2, ARRB2, ATP13A1, ATXN7L3,
BAG6, BAX, BCL3, CAPNS1, CAPZB, CEBPB, CHMP4B, CHPF2, CIC, CLASRP, CLCN7, CMTR1, CORO1A, COTL1, CRTC2, CSK, CSNK1G2, CTDSP1, CYBA, CYBC1, CYTH1, DCAF15, DENND4B, DGKQ, DNM2,
DPP7, EFHD2, EHBP1L1, EHD1, ELF4, ELL, EML3, ERF, FBRS, FKBP8, FLII, FMNL1, FURIN, GAA, GAK, GMIP, GNAI2, GNB2, GPSM3, GRAMD1A, GRINA, GRK2, GRK6, GRN, HCK,
HDAC10, HELZ2, HLA-C, HLA-E, INPPL1, INTS1, ISY1-RAB43, KDM5C, KIAA2013, KLF13, KLF16, LAMP1, LASP1, LGALS9, LILRB2, LILRB3, LMF2, LRCH4, LRP10, MAN2B1, MAP3K11, MAPKAPK2, MARK2, MED15, MGAT1,
MGAT4B, MINK1, MOGS, MVP, MYH9, MYO9B, NADK, NBEAL2, NCF1, NFKB2, NUCB1, OGFR, PACS1, PACSIN2, PARP10, PBX2, PCNX3, PGAP6, PHC2, PHRF1, PIK3R5, PKN1, PLEKHM2, PLEKHO2, PNPLA6,
PPP1R12C, PPP1R18, PPP1R9B, PPP6R1, PRKCD, PXN, R3HDM4, RAB35, RAB5C, RAPGEF1, RARA, RELB, REXO1, RHOG, RIN3, RPS6KA1, RPS6KA4, RXRA, SART1, SBF1, SBNO2, SCAF1, SDF4, SECTM1, SEPTIN9,
SH3BP1, SH3BP5L, SHKBP1, SIPA1, SIRPA, SLC12A9, SLC16A3, SLC38A10, SLC4A2, SPI1, STAT6, STK40, STXBP2, SUN2, SZRD1, TAOK2, TAP1, TCIRG1, TEPSIN, TFE3, TGFB1, THEMIS2, TLN1, TMEM127, TMEM259,
TNFRSF14, TNFRSF1A, TNFRSF1B, TNIP1, TRAPPC14, TRIM25, TTYH3, TYK2, TYMP, UNC93B1, UPF1, USF2, VASP, VSIR, WAS, WDR1, WDR81, WDTC1, XAB2, XPO6, ZDHHC18, ZDHHC5, ZNF316, ZNF865, ZYX

Gene set: Neuroectodermal endocrine syndrome
